Organism: Homo sapiens
Source: Enrichr library Rare Diseases GeneRIF ARCHS4 Predictions
Set type: genes associated with a disease
Resource: https://www.ncbi.nlm.nih.gov/gene/about-generif

Genes (200):
ZC3H7B, FBRS, ZDHHC8, PCOLCE, DOCK6, ANAPC2, CARM1, AP3D1, KIF1C, TMEM259, KMT2B, MLLT1, PACS2, MRC2, EIF4G1, PHLDB1, LAMB2, CLUH, CHD3, NPLOC4, CHPF2, AP2A1, TAOK2, PPP1R12C, ERGIC1,
SGSM2, SUPT6H, MAPK8IP3, PIK3R2, NCKAP5L, PTK7, CAMTA2, DVL3, H6PD, REXO1, LENG8, LTBP3, COL5A1, MAN2C1, ZBTB4, KDM5C, RANGAP1, PIP5K1C, MAST2, CD248, ARHGEF12, SLIT3, FOXK1, MXD4, DAPK3,
RHBDF1, TRRAP, SAMD4B, NCOR2, MROH1, GPC1, SCAMP4, STRN4, SH3PXD2A, SPTAN1, SORBS3, EFEMP2, EXOC7, ATN1, MXRA8, PHLDA3, NUMA1, CHPF, PIEZO1, MAVS, KMT2D, KANK2, CDC42BPB, INTS1, PKD1P1,
AKT1, MEGF8, SRCAP, SYDE1, BCAR1, LTBP4, SNX33, SLC12A4, RP11-1212A22.1, MGRN1, SF3A2, SMTN, ARHGEF17, AKT2, SSC5D, PHRF1, TIMP2, GNA11, BTBD2, TRIO, RERE, ZMIZ2, NFIC, BRD2, CD151,
SBF1, INPPL1, NFIX, ARHGAP35, TSC2, MICAL3, ZNF865, ATXN2L, URB1, TBX3, SPATA20, BCL9L, HECTD4, NFATC4, TMEM184B, TNPO2, MYO1C, RAI1, CTIF, CREB3L1, SIN3B, PKD1, CASKIN2, SCAF1, FOXP4,
ZBTB47, SCRIB, UPF1, PRR12, PRRC2A, SH3GLB2, EVC, FBXL19, PRRC2B, MPRIP, ANKRD52, PACS1, PLXNB2, COL16A1, SEC16A, SKI, NDST1, SLC9A1, TBC1D10B, DNM2, ACAP3, EHD2, INF2, NISCH, NPIPA1,
NFE2L1, LZTS2, CNOT12, LRP1, KLC2, RAB11FIP5, DAB2IP, SYMPK, SMG5, EPN1, INTS3, SCARF2, COL6A1, MAPKBP1, ULK1, COL1A1, CEP170B, CCDC85C, TNS2, HDLBP, TOM1L2, PDGFRB, KDM4B, MINK1, PTPN23,
PLXNA3, TBC1D9B, ZSWIM8, COL6A2, BRF1, TSPAN9, MTCL2, ADGRA2, TNRC18, PARVA, SRRM2, ERF, RPTOR, ADCY6, CENPB, CIC, RP11-958N24.1, PKD1P6, VASN, MAP4, EMILIN1, PCNX3, WIZ, AGPAT3, ABL1

Gene list: Smith-Magenis syndrome
